# Bethlem myopathy 2

Organism: Rattus norvegicus
Source: Rat Genome Database disease ontology annotations
Evidence codes: ISO sequence orthology

A Bethlem myopathy characterized by congenital hypotonia, myopathy and delayed motor development with eventual ambulation that has material basis in heterozygous mutation in the COL12A1 gene on chromosome 6q.

Genes annotated directly (3):
- Col12a1 (collagen type XII alpha 1 chain): ISO from OMIM; ISO from ClinVar PMID:10612821
- Col4a2 (collagen type IV alpha 2 chain): ISO from ClinVar PMID:22209247
- Nog (noggin): ISO from ClinVar PMID:25741868

Identifier: DOID:0061201
Synonyms: BTHLM2; EDS, myopathic type; EDSMYP; EHLERS-DANLOS SYNDROME, MYOPATHIC TYPE
Parent terms: is a Bethlem myopathy; is a autosomal dominant disease
